Killer cell lectin-like receptor subfamily G member 1 (KLRG1)
Therapeutic Target Database, clinical trial target

Gene: KLRG1
Synonyms: C-type lectin domain family 15 member A; ITIM-containing receptor MAFA-L; MAFA-like receptor; Mast cell function-associated antigen
Function: Plays an inhibitory role on natural killer (NK) cells and T-cell functions upon binding to their non-MHC ligands. May mediate missing self recognition by binding to a highly conserved site on classical cadherins, enabling it to monitor expression of E-cadherin/CDH1, N-cadherin/CDH2 and R-cadherin/CDH4 on target cells. {ECO:0000269|PubMed:19604491}.

Drugs by highest clinical status
Phase 2/3: ABC008
